# regulation of calcium ion transport into cytosol

Organism: Homo sapiens
Source: Harmonizome dataset GO Biological Process Annotations
Set type: biological process
Association: gene-biological process associations from curated gene annotations
Measurement: association by literature curation

Any process that modulates the rate of the directed movement of calcium ions into the cytosol of a cell. The cytosol is that part of the cytoplasm that does not contain membranous or particulate subcellular components. (Gene Ontology, GO_0010522)

Genes (73):
- IL13 (interleukin 13)
- THY1 (Thy-1 cell surface antigen)
- FKBP1B (FKBP prolyl isomerase 1B)
- PTK2B (protein tyrosine kinase 2 beta)
- CXCL11 (C-X-C motif chemokine ligand 11)
- TRPC3 (transient receptor potential cation channel subfamily C member 3)
- NOS1 (nitric oxide synthase 1)
- NPSR1 (neuropeptide S receptor 1)
- GSTO1 (glutathione S-transferase omega 1)
- GSTM2 (glutathione S-transferase mu 2)
- CASQ1 (calsequestrin 1)
- TRPC1 (transient receptor potential cation channel subfamily C member 1)
- P2RX5 (purinergic receptor P2X 5)
- DHRS7C (dehydrogenase/reductase 7C)
- EDNRA (endothelin receptor type A)
- PML (PML nuclear body scaffold)
- PRKACA (protein kinase cAMP-activated catalytic subunit alpha)
- PLA2G1B (phospholipase A2 group IB)
- PTPN6 (protein tyrosine phosphatase non-receptor type 6)
- ABL1 (ABL proto-oncogene 1, non-receptor tyrosine kinase)
- BAK1 (BCL2 antagonist/killer 1)
- ADCYAP1R1 (ADCYAP receptor type I)
- LACRT (lacritin)
- CD19 (CD19 molecule)
- F2 (coagulation factor II, thrombin)
- BAX (BCL2 associated X, apoptosis regulator)
- CLIC2 (CLIC family member 2)
- FCRL5 (Fc receptor like 5)
- PLCG1 (phospholipase C gamma 1)
- UBASH3B (ubiquitin associated and SH3 domain containing B)
- NGF (nerve growth factor)
- EPO (erythropoietin)
- BCL2 (BCL2 apoptosis regulator)
- PDE4D (phosphodiesterase 4D)
- BDKRB1 (bradykinin receptor B1)
- AKAP6 (A-kinase anchoring protein 6)
- CASQ2 (calsequestrin 2)
- CAMK2D (calcium/calmodulin dependent protein kinase II delta)
- FKBP1A (FKBP prolyl isomerase 1A)
- P2RX2 (purinergic receptor P2X 2)
- ANK2 (ankyrin 2)
- F2R (coagulation factor II thrombin receptor)
- SLC8A1 (solute carrier family 8 member A1)
- OGA (O-GlcNAcase)
- CAPN3 (calpain 3)
- ATG5 (autophagy related 5)
- XCL1 (X-C motif chemokine ligand 1)
- CACNA1C (calcium voltage-gated channel subunit alpha1 C)
- HRC (histidine rich calcium binding protein)
- LYN (LYN proto-oncogene, Src family tyrosine kinase)
- TRDN (triadin)
- PLN (phospholamban)
- RYR2 (ryanodine receptor 2)
- CYBA (cytochrome b-245 alpha chain)
- PDPK1 (3-phosphoinositide dependent protein kinase 1)
- CXCL10 (C-X-C motif chemokine ligand 10)
- F2RL3 (F2R like thrombin or trypsin receptor 3)
- CAV1 (caveolin 1)
- GPER1 (G protein-coupled estrogen receptor 1)
- DIAPH1 (diaphanous related formin 1)
- TGFB1 (transforming growth factor beta 1)
- CORO1A (coronin 1A)
- SRI (sorcin)
- DRD1 (dopamine receptor D1)
- CXCL9 (C-X-C motif chemokine ligand 9)
- DMD (dystrophin)
- MS4A2 (membrane spanning 4-domains A2)
- ATP1A2 (ATPase Na+/K+ transporting subunit alpha 2)
- P2RX4 (purinergic receptor P2X 4)
- P2RX7 (purinergic receptor P2X 7)
- CEMIP (cell migration inducing hyaluronidase 1)
- P2RX3 (purinergic receptor P2X 3)
- SNCA (synuclein alpha)

Link: http://amigo.geneontology.org/amigo/term/GO:0010522
